# PMC6547541-13059 2019 1713 MOESM2 ESM.xlsx-Betw DN-Unnamed 16

Organism: Homo sapiens
Source: Enrichr library Rummagene signatures
Set type: gene sets mined from supplementary tables of open-access papers
Resource: https://rummagene.com/

Labelled down (416):
ARRB1, ARRB2, ASAH1, ATCAY, ATF3, ATF5, ATP2B4, ATP5F1B, ATP6AP2, ATP6V1B2, BAX, BAZ2A, BCAR1, BCKDK, BCL3, BCL6, BMP5, BTF3, BTG2, BUD23, C1QTNF1, C4A, C4B, C4B_2, C6,
CA10, CAMK1, CAMK1D, CAMK2B, CAMKK2, CAST, CAVIN1, CBX4, CC2D1A, CCNE1, CCNH, CCT2, CDC34, CDC37, CDC6, CDH13, CDK9, CDX2, CHMP1A, CHN1, CHPT1, CIC, CLCN6, COL15A1, COL9A2,
COX7A2L, CRK, CTDSP1, CTHRC1, CTNNA2, CTNNBIP1, CX3CL1, CXXC5, DACH2, DDX11, DDX11L8, DDX12P, DDX25, DDX5, DHRS7B, DIDO1, DLK1, DNAJA2, DNAJC1, DNM2, DPP6, DVL3, E2F1, E2F3, E2F7,
EBPL, EDC3, EGLN2, EIF4E2, EIF4G1, EIF4H, ELK3, ENC1, ERBB2, ERF, ERG, ERH, ESR1, ESRP2, ESRRA, ETHE1, ETS1, EXOSC5, F2RL1, FARSA, FDX1, FEV, FHL3, FKBP8, FLII,
FZD2, GATA2, GCSH, GGNBP2, GHSR, GLO1, GMCL1, GMCL2, GRB2, GREM2, GRIN2A, GSPT1, GTF2H4, GTF2IRD1, H1-2, HAMP, HAP1, HCFC1, HEPACAM2, HEXIM1, HEYL, HGS, HIF1A, HIRA, HMG20B,
HMGA1, HNRNPAB, HNRNPC, HNRNPCL1, HNRNPCL2, HNRNPCL4, HNRNPR, HNRNPUL1, HSBP1, HSF1, HSPA8, IARS1, IFITM1, IFITM3, IGF2, IMP3, INPPL1, INSM1, IRAK1, IRF5, IRF7, ITGB6, JUN, JUP, KARS1,
KCNA3, KCNH1, KCNS3, KHSRP, KIAA0232, KIAA1191, LAMA2, LBH, LDHA, LEPR, LMNA, LMO4, LSM14A, LUC7L2, MAF1, MAGED2, MAN1B1, MAN2B1, MAP3K5, MATR3, MCM3, MECP2, MECR, MED1, MED12,
MED15, MED31, MGP, MICAL2, MKNK2, MMP11, MMP2, MNDA, MNT, MORF4L2, MPV17L2, MPZL1, MRTFA, MSX2, MTA2, MUC1, MYBBP1A, MYD88, MYO1C, MYT1L, NAA60, NCOA4, NEK4, NEUROD1, NFE2L2,
NFKB2, NFKBIB, NFKBIL1, NFYC, NME1-NME2, NME2, NME2P1, NOSTRIN, NOTCH3, NPNT, NR1H2, NR1H4, NR5A2, NRM, NSD3, NSG2, NUCLEOLIN, NUP85, NUP88, OLFM1, OTUD7B, OVOL1, PARP10, PAWR, PBX1,
PCSK1, PGD, PHYHD1, PIEZO1, PIGS, PIH1D1, PIM1, PINK1, PIP4P2, PIR, PIWIL2, PKHD1, PLA2G10, PLCB4, PNRC1, POLD1, POLD4, POLDIP3, POLR2A, POLR2H, POU6F2, PPM1G, PPRC1, PRDM16, PRKAR1A,
PRKRA, PRLR, PROSER1, PRRC2A, PRRX1, PRSS1, PRSS2, PRSS3, PRSS3P2, PSMB10, PSMD2, PSMD3, PSMD7, PTPN22, PTPN9, PTRH2, PYHIN1, RAB11B, RAB27A, RAB2A, RAB6A, RAB6C, RAB6D, RALA, RALY,
RASD1, RBM14, RBM14-RBM4, RBM15B, RBM39, RBPMS2, REL, RELA, RHOG, RNF144A, RNF25, RNF40, RPS2, RPS23, RTF1, RUNX1, RUVBL2, S1PR3, SAFB, SAFB2, SAP18, SAV1, SCRT1, SCRT2, SDF2,
SDF4, SELENOT, SEMA3E, SEPHS2, SETD7, SFPQ, SFRP5, SHROOM3, SIGMAR1, SIRT7, SIX2, SKIC2, SKP1, SLC12A7, SLC16A9, SLC22A16, SLC4A2, SLC6A17, SLC9A1, SMAD1, SMAD6, SMARCA4, SMARCB1, SMARCC1, SMARCD1,
SMG5, SMO, SNCA, SNRNP70, SNRPN, SNURF, SNX6, SOD2, SPOP, SPPL3, SRCAP, SREBF2, SRPK1, SRSF8, SRSF9, SSB, SSU72, SUPT4H1, SYNPO, SYT13, SZT2, TACO1, TADA3, TAF11, TAF6,
TAGLN3, TANK, TAPBP, TBL1X, TBL1Y, TCF3, TCIM, TCIRG1, TFE3, TGIF1, TGIF2, THOC5, THUMPD3, TICAM1, TM9SF1, TMEM203, TMEM45B, TNIP1, TP53INP2, TRADD, TRAF7, TRIM25, TRIM26, TRIM31, TRIM32,
TRIM38, TRIM9, TRPV4, TTLL3, TTYH3, TUBB4A, TXNL1, UBA7, UBAP2, USP11, USP16, VPS72, WDR1, WDR5, WDR87, WWC1, XRCC6, YAP1, YDJC, YLPM1, YTHDF2, YWHAQ, ZBED6, ZBTB42, ZBTB45,
ZBTB7A, ZC3H12A, ZMIZ2, ZNF205, ZNF207, ZNF219, ZNF444, ZNF524, ZNF592, ZNF593, ZNF598, ZNF667, ZNF704, ZNF710, ZNF880, ZP1

Study: PMC6547541
